Endothelial cell, Thymus
Homo sapiens, CellMarker 2.0

Cell Ontology: CL:0000115
Papers: A cell atlas of human thymic development defines T cell repertoire formation. Science (New York, N.Y.) 2020 (PMID 32079746)
Tissue: Thymus
Condition: normal

Marker genes (3):
- LYVE1 (lymphatic vessel endothelial hyaluronan receptor 1): experiment (PMID 32079746)
- PECAM1 (platelet and endothelial cell adhesion molecule 1): experiment (PMID 32079746)
- CDH5 (cadherin 5): experiment (PMID 32079746)
